# glycoprotein catabolic process (GO:0006516)

Organism: Danio rerio
Source: FishEnrichr library GO Biological Process GeneRIF Predicted zscore
Set type: genes predicted for the term from their co-expression with genes already linked to it

Genes (109):
nkx2-5 rbm24a myo1ea tmem88a popdc1 bmp10 fermt2 cav1 rnf207b vclb dtnba tgfb2 mmp15b ism1 adgra2 meis1b ccdc80 tpm4a mical2a dysf jam3b efnb2b dll4 macf1a cdh5
gata5 aqp8a.1 cdh2 hes1 lrrc39 mcamb myh10 cemip2 kank3 creb3l2 wnt5b trim63a net1 ppp2r3a dusp6 ednraa fbn3 tbx5a fgfrl1a gata6 lamb1a gata4 itga5 ahr2 fgf3
srgap2 gna12a avpr1aa plod1a hspb11 igf2b ldb3a popdc2 egfl7 krt8 gas6 heg1 spns2 myo1cb ephb4a actc2 foxc1a klf6a cdon ephb4b nppb tie1 notch1b myo18ab unc45b
trpv4 il6st msna foxc1b prdm5 plxnb2a.1 kcnh6a epas1b ehd1b rock2a hspg2 eng tbx20 tgfb3 nppa inppl1a kdr msrb3 tnnt2a mef2ca spry4 hspb7 kdrl hmcn2 vgll4b
frem1b zeb1b rhoua amotl2a actn2b pard6gb mustn1b ltbp3 flt1
